GO term: monosaccharide metabolic process
Species: Canis lupus familiaris
Database: Gene Ontology annotations
Description: The chemical reactions and pathways involving monosaccharides, the simplest carbohydrates. They are polyhydric alcohols containing either an aldehyde or a keto group and between three to ten or more carbon atoms. They form the constitutional repeating units of oligo- and polysaccharides.
Identifier: GO:0005996
Synonyms: monosaccharide metabolism
Parent terms: is a carbohydrate metabolic process; is a small molecule metabolic process
Child terms with annotated genes: hexose metabolic process (78); pentose metabolic process (11); L-ascorbic acid metabolic process (4); monosaccharide biosynthetic process (24); monosaccharide catabolic process (20)
Aspect: biological process
Evidence codes: IEA electronic annotation

Genes annotated directly (2):
- FUOM (fucose mutarotase): involved in, IEA
- GALE (UDP-galactose-4-epimerase): involved in, IEA

Further genes annotated to more specific terms (88):
A0A8I3MNX6, A0A8I3N174, A0A8I3N1E5, A0A8I3N5H2, A0A8I3NBV4, A0A8I3P6L0, A0A8I3PH64, A0A8I3PZE8, ADPGK, CBR2, CHST1, CRTC2, CRY1, DCXR, DHDH, FBN1, FBN2, FBN3, FBP1, FBP2, FGGY, FPGT, FUCA1, FUCA2, G6PC1,
G6PC2, G6PC3, G6PD, GALK1, GALM, GALT, GAPDH, GAPDHS, GCK, GDPGP1, GLB1L, GOT1, GPI, GSTO1, GSTO2, GULO, H6PD, HK1, HK2, HK3, HKDC1, KCNJ11, KCNQ1, KHK, LOC100683724,
LOC100688969, LOC106558049, LOC106558132, LOC106560188, LOC119877479, LOC477441, LRP5, MAN2A1, MAN2A2, MAN2B1, MAN2C1, MPI, OAS1, OTOG, OTOGL, PC, PCK1, PCK2, PFKL, PFKM, PFKP, PGAM1, PGAM2, PGK1, PGK2,
PMM1, PMM2, PPARGC1A, RBKS, RGN, RPIA, SLC25A11, SORD, TFAP2B, TKFC, TPI1, UXS1, XYLB
